GO term: ceramide catabolic process
Species: Rattus norvegicus
Database: Gene Ontology annotations
Description: The chemical reactions and pathways resulting in the breakdown of ceramides, any N-acetylated sphingoid.
Identifier: GO:0046514
Synonyms: ceramide breakdown; ceramide catabolism; ceramide degradation
Parent terms: is a ceramide metabolic process; is a sphingolipid catabolic process
Child terms with annotated genes: ganglioside catabolic process (10); glycosylceramide catabolic process (7)
Aspect: biological process
Evidence codes: IBA biological aspect of ancestor; IDA direct assay; IEA electronic annotation; ISO sequence orthology; ISS sequence or structural similarity

Genes annotated directly (6):
- Acer1 (alkaline ceramidase 1): acts upstream of or within, ISO | involved in, IBA; ISO
- Acer2 (alkaline ceramidase 2): involved in, IBA; ISO
- Acer3 (alkaline ceramidase 3): involved in, IEA; ISO
- Asah1 (N-acylsphingosine amidohydrolase 1): involved in, ISS; ISO
- Asah2 (N-acylsphingosine amidohydrolase 2): involved in, IDA PMID:10488143; IDA PMID:15123644; IDA PMID:15217782; IEA; 2 more
- Cel (carboxyl ester lipase): acts upstream of or within, ISO | involved in, IBA

Further genes annotated to more specific terms (16):
- Galc (galactosylceramidase)
- Gba2 (glucosylceramidase beta 2)
- Hexa (hexosaminidase subunit alpha)
- Psap (prosaposin)
- Gm2a (ganglioside GM2 activator)
- Arsa (arylsulfatase A)
- Gba1 (glucosylceramidase beta 1)
- Lct (lactase)
- Neu4 (neuraminidase 4)
- Glb1 (galactosidase, beta 1)
- Gba3 (glucosylceramidase beta 3)
- Neu2 (neuraminidase 2)
- Neu1 (neuraminidase 1)
- Hexb (hexosaminidase subunit beta)
- Gla (galactosidase, alpha)
- Neu3 (neuraminidase 3)
